gga-miR-12224-5p
Gallus gallus, miRDB v6.0

Method: targets predicted by MirTarget, scored from 50 to 100; a score above 80 is most likely real

Predicted targets, score 80 to 90 (80):
- NFASC (neurofascin)
- TOX3 (TOX high mobility group box family member 3)
- ANO5 (anoctamin 5)
- UBE2D1 (ubiquitin conjugating enzyme E2 D1)
- CTIF (CBP80/20-dependent translation initiation factor)
- ACTR1A (ARP1 actin-related protein 1 homolog A, centractin alpha)
- RBM23 (RNA binding motif protein 23)
- BTAF1 (B-TFIID TATA-box binding protein associated factor 1)
- SDC2 (syndecan 2)
- RBM24 (RNA binding motif protein 24)
- CNOT6 (CCR4-NOT transcription complex subunit 6)
- FAM20C (FAM20C golgi associated secretory pathway kinase)
- TTYH3 (tweety family member 3)
- PLPPR5 (phospholipid phosphatase related 5)
- DCN (decorin)
- ACOT2 (acyl-CoA thioesterase 2)
- TNFRSF18 (TNF receptor superfamily member 18)
- RBPJ (recombination signal binding protein for immunoglobulin kappa J region)
- DLG5 (discs large MAGUK scaffold protein 5)
- SYNE3 (spectrin repeat containing nuclear envelope family member)
- GLRX5 (glutaredoxin 5)
- ABHD13 (abhydrolase domain containing 13)
- CUX2 (cut like homeobox 2)
- PPP1R19L (protein phosphatase 1 regulatory subunit 9 like)
- CSRP2 (cysteine and glycine rich protein 2)
- GORASP2 (golgi reassembly stacking protein 2)
- STAG2 (stromal antigen 2)
- GRK5 (G protein-coupled receptor kinase 5)
- PLRG1 (pleiotropic regulator 1)
- FAM149B1 (family with sequence similarity 149 member B1)
- ZBTB43 (zinc finger and BTB domain containing 43)
- TTC33 (tetratricopeptide repeat domain 33)
- CHP1 (calcineurin like EF-hand protein 1)
- CYLD (CYLD lysine 63 deubiquitinase)
- ARFIP1 (ADP ribosylation factor interacting protein 1)
- TMEM255A (transmembrane protein 255A)
- TMEM14A (transmembrane protein 14A)
- ST8SIA5 (ST8 alpha-N-acetyl-neuraminide alpha-2,8-sialyltransferase 5)
- PPP1CC (protein phosphatase 1 catalytic subunit gamma)
- PER3 (period circadian clock 3)
- HINT1 (histidine triad nucleotide binding protein 1)
- SEC24C (SEC24 homolog C, COPII coat complex component)
- ATP6V1C1 (ATPase H+ transporting V1 subunit C1)
- TXLNG (taxilin gamma)
- USP3 (ubiquitin specific peptidase 3)
- IPO11 (importin 11)
- CHCHD4 (coiled-coil-helix-coiled-coil-helix domain containing 4)
- KCNQ2 (potassium voltage-gated channel subfamily Q member 2)
- C1QA (complement C1q A chain)
- ZDHHC15 (zinc finger DHHC-type containing 15)
- SGMS2 (sphingomyelin synthase 2)
- STRBP (spermatid perinuclear RNA binding protein)
- NXPE3 (neurexophilin and PC-esterase domain family member 3)
- BCL11A (BCL11 transcription factor A)
- KLHL15 (kelch like protein 15)
- KCTD4 (potassium channel tetramerization domain containing 4)
- NMBR (neuromedin B receptor)
- PPP4R2 (protein phosphatase 4 regulatory subunit 2)
- ADGRL2 (adhesion G protein-coupled receptor L2)
- ATP9B (ATPase phospholipid transporting 9B (putative))
- RETREG1 (reticulophagy regulator 1)
- COPS4 (COP9 signalosome subunit 4)
- FOXF1 (forkhead box F1)
- SRPK2 (SRSF protein kinase 2)
- KRAS (KRAS proto-oncogene, GTPase)
- ERBIN (erbb2 interacting protein)
- PRPF38B (pre-mRNA processing factor 38B)
- MOCS1 (molybdenum cofactor synthesis 1)
- SMURF1 (SMAD specific E3 ubiquitin protein ligase 1)
- HACD3 (3-hydroxyacyl-CoA dehydratase 3)
- RASGEF1B (RasGEF domain family member 1B)
- MLLT10 (myeloid/lymphoid or mixed-lineage leukemia; translocated to, 10)
- USP33 (ubiquitin specific peptidase 33)
- FRY (FRY microtubule binding protein)
- RORA (RAR related orphan receptor A)
- FAM117B (family with sequence similarity 117 member B)
- PPP1R2 (protein phosphatase 1 regulatory inhibitor subunit 2)
- ZCCHC8 (zinc finger CCHC-type containing 8)
- RCOR1 (REST corepressor 1)
- GREM2 (gremlin 2, DAN family BMP antagonist)

Predicted targets, score 90 to 100 (28):
- RCOR3 (REST corepressor 3)
- METTL11B (methyltransferase like 11B)
- CAPZA2 (capping actin protein of muscle Z-line alpha subunit 2)
- FRYL (FRY like transcription coactivator)
- FBLN5 (fibulin 5)
- CSNK1D (casein kinase 1 delta)
- THSD7A (thrombospondin type 1 domain containing 7A)
- TSHZ1 (teashirt zinc finger homeobox 1)
- SFRP2 (secreted frizzled related protein 2)
- NR4A3 (nuclear receptor subfamily 4 group A member 3)
- ZCCHC2 (zinc finger CCHC-type containing 2)
- VAMP7 (vesicle associated membrane protein 7)
- SCN2A (sodium voltage-gated channel alpha subunit 2)
- KCNMB2 (potassium calcium-activated channel subfamily M regulatory beta subunit 2)
- IRF4 (interferon regulatory factor 4)
- GLUL (glutamate-ammonia ligase)
- ARID5B (AT-rich interaction domain 5B)
- ZNF704 (zinc finger protein 704)
- ARID2 (AT-rich interaction domain 2)
- MYO1E (myosin IE)
- FBN1 (fibrillin 1)
- SBF2 (SET binding factor 2)
- SCN8A (sodium voltage-gated channel alpha subunit 8)
- SOS2 (SOS Ras/Rho guanine nucleotide exchange factor 2)
- LONP2 (lon peptidase 2, peroxisomal)
- IRX2 (iroquois homeobox 2)
- PRKAG2 (protein kinase AMP-activated non-catalytic subunit gamma 2)
- NFIL3 (nuclear factor, interleukin 3 regulated)

Transcript models since retired from RefSeq, score 80 or more (60):
XM_004937551, XM_004937554, XM_004938794, XM_004941237, XM_004943460, XM_004945071, XM_004947099, XM_004947100, XM_004947102, XM_004949031, XM_015275551, XM_015275552, XM_015275556, XM_015276326, XM_015276328, XM_015276330, XM_015276516, XM_015276517, XM_015276519, XM_015277279, XM_015278887, XM_015278888, XM_015278889, XM_015278953, XM_015280774,
XM_015280783, XM_015282021, XM_015283668, XM_015283670, XM_015283671, XM_015283672, XM_015283677, XM_015283805, XM_015284919, XM_015285499, XM_015285500, XM_015285501, XM_015286182, XM_015286183, XM_015286383, XM_015286384, XM_015286423, XM_015287699, XM_015288121, XM_015288128, XM_015289631, XM_015289633, XM_015289634, XM_015289635, XM_015290742,
XM_015291390, XM_015292752, XM_015296635, XM_015296636, XM_015296637, XM_015296639, XM_015297239, XM_015300258, XM_015300259, XM_423016
